Organism: Rattus norvegicus
Source: miEAA, GO Annotations indirect mature

microRNAs (1):
rno-miR-181c-5p

microRNA set: electron transport chain (GO:0022900)
